Organism: Homo sapiens
Source: Probes & Drugs

Targets (11):
- HDAC10 (histone deacetylase 10): biochemical pActivity 6.72
- HDAC11 (histone deacetylase 11): biochemical pActivity 6.99
- HDAC5 (histone deacetylase 5): biochemical pActivity 6.96
- HDAC2 (histone deacetylase 2): biochemical pActivity 6.57
- HDAC1 (histone deacetylase 1): biochemical pActivity 7.14
- HDAC7 (histone deacetylase 7): biochemical pActivity 7.21
- HDAC8 (histone deacetylase 8): biochemical pActivity 6.87
- HDAC6 (histone deacetylase 6): biochemical pActivity 8.46
- HDAC3 (histone deacetylase 3): biochemical pActivity 7.03
- HDAC9 (histone deacetylase 9): biochemical pActivity 6.91
- HDAC4 (histone deacetylase 4): biochemical pActivity 6.93

Compound: PD083970
